# 4-hydroxy-3-methoxy-5-polyprenylbenzoate decarboxylase activity

Organism: Danio rerio
Source: Gene Ontology annotations
Aspect: molecular function
Evidence codes: IBA biological aspect of ancestor; IEA electronic annotation; ISS sequence or structural similarity

Catalysis of the reaction: a 4-hydroxy-3-methoxy-5-(all-trans-polyprenyl)benzoate + H+ = a 2-methoxy-6-(all-trans-polyprenyl)phenol + CO2.

Genes annotated directly (1):
- coq4 (coenzyme Q4 homolog (S. cerevisiae)): enables, IEA; ISS; IBA

Identifier: GO:0120539
Parent terms: is a carboxy-lyase activity
